Organism: Homo sapiens
Source: Harmonizome dataset Pathway Commons Protein-Protein Interactions
Set type: interacting protein
Association: protein-protein associations from low-throughput or high-throughput protein-protein interaction data
Measurement: association by data aggregation

Genes (19):
- UBAP2L (ubiquitin associated protein 2 like)
- PAK3 (p21 (RAC1) activated kinase 3)
- GSK3B (glycogen synthase kinase 3 beta)
- DPYSL4 (dihydropyrimidinase like 4)
- PAK1 (p21 (RAC1) activated kinase 1)
- LIMK1 (LIM domain kinase 1)
- CRMP1 (collapsin response mediator protein 1)
- HACE1 (HECT domain and ankyrin repeat containing E3 ubiquitin protein ligase 1)
- DPYSL3 (dihydropyrimidinase like 3)
- NRP1 (neuropilin 1)
- FNBP4 (formin binding protein 4)
- IFT80 (intraflagellar transport 80)
- DPYSL5 (dihydropyrimidinase like 5)
- PDCD6IP (programmed cell death 6 interacting protein)
- RRAS (RAS related)
- DPYSL2 (dihydropyrimidinase like 2)
- PAK2 (p21 (RAC1) activated kinase 2)
- DHX37 (DEAH-box helicase 37)
- CDK5 (cyclin dependent kinase 5)

Gene set: PLXNA2
plexin A2. This gene encodes a member of the plexin-A family of semaphorin co-receptors. Semaphorins are a large family of secreted or membrane-bound proteins that mediate repulsive effects on axon pathfinding during nervous system development. A subset of semaphorins are recognized by plexin-A/neuropilin transmembrane receptor complexes, triggering a cellular signal transduction cascade that leads to axon repulsion. This plexin-A family member is thought to transduce signals from semaphorin-3A and -3C. [provided by RefSeq, Jul 2008] (NCBI Entrez Gene Database, 5362)
Link: http://www.ncbi.nlm.nih.gov/gene/5362
